regulation of short-term neuronal synaptic plasticity
Xenopus tropicalis, Gene Ontology annotations

A process that modulates short-term neuronal synaptic plasticity, the ability of neuronal synapses to change in the short-term as circumstances require. Short-term neuronal synaptic plasticity generally involves increasing or decreasing synaptic sensitivity.

Identifier: GO:0048172
Parent terms: is a regulation of neuronal synaptic plasticity
Aspect: biological process
Evidence codes: IBA biological aspect of ancestor; ISS sequence or structural similarity

Genes annotated directly (4):
- syap1 (synapse associated protein 1): involved in, IBA
- shisa9 (shisa family member 9): acts upstream of or within, ISS | involved in, IBA
- shisa6 (shisa family member 6): involved in, IBA
- shisa8 (shisa family member 8): involved in, IBA
